Set: heart development (GO:0007507)
Species: Drosophila melanogaster
Database: FlyEnrichr library GO Biological Process GeneRIF
Set type: genes linked to the term through PubMed papers that mention both

Genes (9):
aop, Arc1, CanA1, eve, G9a, mir-9a, step, trr, up
